# negative regulation of organ growth

Organism: Homo sapiens
Source: Gene Ontology annotations
Aspect: biological process
Evidence codes: IBA biological aspect of ancestor; IEA electronic annotation; IMP mutant phenotype; ISS sequence or structural similarity

Any process that stops, prevents, or reduces the frequency, rate or extent of growth of an organ of an organism.

Genes annotated directly (5):
- PTEN (phosphatase and tensin homolog): involved in, ISS PMID:19208814
- SLC6A4 (solute carrier family 6 member 4): involved in, IEA
- WWC2 (WW and C2 domain containing 2): involved in, IMP PMID:24682284; IBA; IEA
- WWC3 (WWC family member 3): involved in, IMP PMID:24682284; IBA; IEA
- WWC1 (WW and C2 domain containing 1): involved in, IMP PMID:24682284; IBA; IEA

Further genes annotated to more specific terms (24):
CAV3, CTDP1, FOXP1, G6PD, GSK3A, KCNK2, MIR1-1, MIR17HG, MIR199A1, MIR199B, MIR200B, MIR25, MIR873, NOG, PAK1, PPARA, RBP4, RGS2, RGS4, TBX5, TOMM70, TP73, VGLL4, YY1

Identifier: GO:0046621
Parent terms: is a regulation of organ growth; is a negative regulation of developmental growth; is a negative regulation of multicellular organismal process
Regulates: negatively regulates organ growth
Child terms with annotated genes: negative regulation of heart growth (24)
